Organism: Homo sapiens
Source: miEAA, GO Annotations indirect mature

microRNAs (130):
hsa-miR-100-5p, hsa-miR-105-5p, hsa-miR-106a-5p, hsa-miR-106b-5p, hsa-miR-10b-5p, hsa-miR-1184, hsa-miR-1234-3p, hsa-miR-125a-3p, hsa-miR-125a-5p, hsa-miR-125b-5p, hsa-miR-126-3p, hsa-miR-1304-3p, hsa-miR-133b, hsa-miR-1343-3p, hsa-miR-138-5p, hsa-miR-143-3p, hsa-miR-149-3p, hsa-miR-150-5p, hsa-miR-155-5p, hsa-miR-17-5p, hsa-miR-184, hsa-miR-185-3p, hsa-miR-185-5p, hsa-miR-186-3p, hsa-miR-188-5p,
hsa-miR-18a-3p, hsa-miR-1913, hsa-miR-192-3p, hsa-miR-192-5p, hsa-miR-193b-3p, hsa-miR-196b-5p, hsa-miR-199a-3p, hsa-miR-19a-3p, hsa-miR-206, hsa-miR-20a-5p, hsa-miR-20b-5p, hsa-miR-22-3p, hsa-miR-24-3p, hsa-miR-26b-5p, hsa-miR-27a-5p, hsa-miR-302a-3p, hsa-miR-302b-3p, hsa-miR-302c-3p, hsa-miR-302d-3p, hsa-miR-302e, hsa-miR-3191-5p, hsa-miR-324-3p, hsa-miR-326, hsa-miR-330-5p, hsa-miR-340-5p,
hsa-miR-34a-5p, hsa-miR-365a-3p, hsa-miR-365b-3p, hsa-miR-372-3p, hsa-miR-373-3p, hsa-miR-374b-5p, hsa-miR-378a-3p, hsa-miR-378b, hsa-miR-378c, hsa-miR-378d, hsa-miR-378e, hsa-miR-378f, hsa-miR-378g, hsa-miR-378h, hsa-miR-378i, hsa-miR-382-3p, hsa-miR-3934-5p, hsa-miR-409-3p, hsa-miR-422a, hsa-miR-4252, hsa-miR-4284, hsa-miR-4418, hsa-miR-4437, hsa-miR-449b-3p, hsa-miR-451a,
hsa-miR-4638-3p, hsa-miR-4674, hsa-miR-4689, hsa-miR-4691-3p, hsa-miR-4707-3p, hsa-miR-4731-5p, hsa-miR-4742-3p, hsa-miR-4757-3p, hsa-miR-4793-3p, hsa-miR-494-3p, hsa-miR-495-3p, hsa-miR-496, hsa-miR-508-5p, hsa-miR-5089-5p, hsa-miR-509-3-5p, hsa-miR-509-5p, hsa-miR-512-3p, hsa-miR-5186, hsa-miR-518c-5p, hsa-miR-519d-3p, hsa-miR-520a-3p, hsa-miR-520b-3p, hsa-miR-520c-3p, hsa-miR-520d-3p, hsa-miR-520e-3p,
hsa-miR-520g-3p, hsa-miR-520h, hsa-miR-526b-3p, hsa-miR-542-3p, hsa-miR-5589-5p, hsa-miR-619-5p, hsa-miR-625-3p, hsa-miR-637, hsa-miR-6503-3p, hsa-miR-6506-5p, hsa-miR-654-3p, hsa-miR-6742-3p, hsa-miR-6764-3p, hsa-miR-6778-3p, hsa-miR-6783-3p, hsa-miR-6817-3p, hsa-miR-6824-3p, hsa-miR-6852-5p, hsa-miR-6866-3p, hsa-miR-6873-3p, hsa-miR-6890-3p, hsa-miR-708-5p, hsa-miR-7107-5p, hsa-miR-7110-3p, hsa-miR-7156-3p,
hsa-miR-764, hsa-miR-7703, hsa-miR-93-5p, hsa-miR-939-3p, hsa-miR-99a-5p

microRNA set: negative regulation of fatty acid beta-oxidation (GO:0031999)
